Relations of Homo sapiens CDH12 in MSigDB transcription factor motif sets, through Pathway Commons

CDH12 has its expression controlled by FOXA1; FOXO4; LEF1; SREBF1.